congenital myopathy 18
Xenopus tropicalis, Alliance of Genome Resources disease annotations

A congenital myopathy that is characterized by the onset of symptoms of muscle weakness in early childhood, including in utero and infancy and that has material basis in compound heterozygous or heterozygous mutation in the CACNA1S gene on chromosome 1q32.

Identifier: DOID:0081350
Synonyms: CMYO18; CMYP18; congenital myopathy 18 due to dihydropyridine receptor defect; congenital myopathy due to dihydropyridine receptor defect; DHPR CONGENITAL MYOPATHY; DHPRM
Parent terms: is a autosomal dominant disease; is a autosomal recessive disease; is a congenital myopathy
Evidence codes: IEA electronic annotation

Associated genes (1):
- cacna1s (calcium channel, voltage-dependent, L type, alpha 1S subunit): implicated via orthology, IEA based on CACNA1S (Hsa)
